rib bifurcation
Mus musculus, Mouse Genome Informatics, Mammalian Phenotype annotations of single-gene genotypes

forking or division of ribs, may be a result of partial rib fusions

Identifier: MP:0000153
Synonyms: rib splitting
Parent terms: is a abnormal rib morphology

Genes whose perturbation gives this phenotype (32):
- Lfng (LFNG O-fucosylpeptide 3-beta-N-acetylglucosaminyltransferase): Lfng<tm1Grid>/Lfng<tm1Grid> PMID:9690472; Lfng<tm1Rjo>/Lfng<tm1Rjo> PMID:22095884
- Vangl2 (VANGL planar cell polarity 2): Vangl2<Lp>/Vangl2<Lp> PMID:13435227
- Dll3 (delta like canonical Notch ligand 3): Dll3<pu>/Dll3<pu> PMID:22095884; Dll3<tm1Rbe>/Dll3<tm1Rbe> PMID:22095884
- Six1 (sine oculis-related homeobox 1): Six1<tm1Mair>/Six1<tm1Mair> PMID:12668636
- Mbtd1 (mbt domain containing 1): Mbtd1<tm1Homy>/Mbtd1<tm1Homy> PMID:21252303
- Hoxb6 (homeobox B6): Hoxb6<tm1Mrc>/Hoxb6<tm1Mrc> PMID:7828847
- Hes7 (hes family bHLH transcription factor 7): Hes7<tm1Kag>/Hes7<tm1Kag> PMID:11641270
- Brd2 (bromodomain containing 2): Brd2<em1(IMPC)Wtsi>/Brd2<em1(IMPC)Wtsi>
- Ptk7 (PTK7 protein tyrosine kinase 7): Ptk7<chz>/Ptk7<chz> PMID:20704721
- Wdr19 (WD repeat domain 19): Wdr19<twto>/Wdr19<twto> PMID:22228095
- Fgfr1 (fibroblast growth factor receptor 1): Fgfr1<tm8.1Sor>/Fgfr1<tm8.1Sor> PMID:26341559
- Dvl2 (dishevelled segment polarity protein 2): Dvl2<tm1Awb>/Dvl2<tm1Awb> PMID:12421720
- Slc35a3 (solute carrier family 35 (UDP-N-acetylglucosamine (UDP-GlcNAc) transporter), member 3): Slc35a3<em1Tfric>/Slc35a3<em1Tfric> PMID:37053259
- Myf5 (myogenic factor 5): Myf5<tm1Jae>/Myf5<tm1Jae> PMID:9268580
- Bmp7 (bone morphogenetic protein 7): Bmp7<tm1.2Dgra>/Bmp7<tm1.2Dgra> PMID:19247966
- Ift140 (intraflagellar transport 140): Ift140<cauli>/Ift140<cauli> PMID:24009529
- Mdfi (MyoD family inhibitor): Mdfi<tm1Krt>/Mdfi<tm1Krt> PMID:9799236
- Tulp3 (TUB like protein 3): Tulp3<hhkr>/Tulp3<hhkr> PMID:19223390
- Cirsr (corepressor of RBPJ and splicing regulator): Cir1<tm3a(KOMP)Wtsi>/Cir1<tm3a(KOMP)Wtsi>
- Ripply2 (ripply transcriptional repressor 2): Ripply2<tm1Asas>/Ripply2<tm1Asas> PMID:17531978
- Myf6 (myogenic factor 6): Myf6<tm1Eno>/Myf6<tm1Eno> PMID:7797078; Myf6<tm1Wb>/Myf6<tm1Wb> PMID:7588068
- Pdgfra (platelet derived growth factor receptor, alpha polypeptide): Pdgfra<tm2Sor>/Pdgfra<tm2Sor> PMID:9226440; Pdgfra<tm1Sor>/Pdgfra<tm1Sor> PMID:9226440
- Scs: Scs/Scs; Scs/+
- Mesp2 (mesoderm posterior 2): Mesp2<tm2(Mesp1)Ysa>/Mesp2<tm2(Mesp1)Ysa> PMID:9739106
- Tcf15 (transcription factor 15): Tcf15<tm1Eno>/Tcf15<tm1Eno> PMID:8955271
- Deaf1 (DEAF1, transcription factor): Deaf1<tm1Sho>/Deaf1<tm1Sho> PMID:14966286
- Dmrt2 (doublesex and mab-3 related transcription factor 2): Dmrt2<tm1Rjo>/Dmrt2<tm1Rjo> PMID:16387292
- Ssbp3 (single-stranded DNA binding protein 3): Ssbp3<Tg(SOD1)1Hssk>/Ssbp3<Tg(SOD1)1Hssk> PMID:15857913
- Kif7 (kinesin family member 7): Kif7<tm1.2Hui>/Kif7<tm1.2Hui> PMID:19549984
- Tmem107 (transmembrane protein 107): Tmem107<schlei>/Tmem107<schlei> PMID:22698544
- Mks1 (MKS transition zone complex subunit 1): Mks1<krc>/Mks1<krc> PMID:19776033
- Chtop (chromatin target of PRMT1): Chtop<tm1a(EUCOMM)Wtsi>/Chtop<tm1a(EUCOMM)Wtsi>
